# GR79236

Organism: Homo sapiens
Source: Probes & Drugs

Targets (4):
- ADORA1 (adenosine A1 receptor): agonist; biochemical pActivity 8.51; cellular pActivity 8.23
- ADORA2A (adenosine A2a receptor): agonist; biochemical pActivity 5.89; cellular pActivity 5.24
- ADORA2B (adenosine A2b receptor): cellular pActivity 4.5
- ADORA3 (adenosine A3 receptor): cellular pActivity 5.6
